# voltage-gated sodium channel activity involved in Purkinje myocyte action potential (GO:0086062)

Organism: Homo sapiens
Source: miEAA, GO Annotations indirect mature

microRNAs (12):
- hsa-miR-6810-3p
- hsa-miR-192-5p
- hsa-miR-136-3p
- hsa-miR-335-5p
- hsa-miR-210-3p
- hsa-miR-6752-3p
- hsa-miR-6785-3p
- hsa-miR-4755-3p
- hsa-miR-4632-3p
- hsa-miR-6846-3p
- hsa-miR-296-3p
- hsa-miR-6801-3p
